spinocerebellar ataxia 17
Rattus norvegicus, Rat Genome Database disease ontology annotations

An autosomal dominant cerebellar ataxia that is characterized by chorea, dementia, dystonia, spasiticity and seizure, has material basis in CAG repeat expansion in the TBP gene.

Identifier: DOID:0050967
Synonyms: cerebelloparenchymal disorder II; CPD2; CPD, late-onset recessive type; HDL4; Huntington's Disease-Like 4; Huntington Disease-Like 4
Parent terms: is a digenic disease; is a autosomal dominant cerebellar ataxia; is a olivopontocerebellar atrophy
Evidence codes: ISO sequence orthology; ISS sequence or structural similarity

Genes annotated directly (9):
- Atp5f1b (ATP synthase F1 subunit beta): ISO from CTD PMID:24413982
- Hmox1 (heme oxygenase 1): ISO from CTD PMID:24413982
- Hspa5 (heat shock protein family A (Hsp70) member 5): ISO from CTD PMID:24413982
- Hspa8 (heat shock protein family A (Hsp70) member 8): ISO from CTD PMID:24413982
- Hyou1 (hypoxia up-regulated 1): ISO from CTD PMID:24413982
- Nqo1 (NAD(P)H quinone dehydrogenase 1): ISO from CTD PMID:24413982
- P4hb (prolyl 4-hydroxylase subunit beta): ISO from CTD PMID:24413982
- Pdia3 (protein disulfide isomerase family A, member 3): ISO from CTD PMID:24413982
- Tbp (TATA box binding protein): ISO from CTD; ISO PMID:23699518; ISO from ClinVar PMID:24033266; 1 more | susceptibility, ISO from OMIM
